Disease: congenital nongoitrous hypothyroidism 1
Species: Mus musculus
Database: Alliance of Genome Resources disease annotations
Description: A congenital hypothyroidism that has material basis in mutation in the TSHR gene on chromosome 14q31.
Identifier: DOID:0070126
Synonyms: CHNG1; HYPOTHYROIDISM DUE TO TSH RECEPTOR MUTATIONS; Hypothyroidism, Nonautoimmune
Parent terms: is a autosomal recessive disease; is a Congenital Nongoitrous Hypothyroidism
Evidence codes: IEA electronic annotation

Associated genes (1):
- Tshr (thyroid stimulating hormone receptor): implicated via orthology, IEA based on TSHR (Hsa)
